THULIUM
Homo sapiens, DSigDB

Evidence: text mining of abstracts

Genes named with it (2):
- GCK (glucokinase): PMID 23107074, 21739124, 22191688, 24466396, 22733237, 24255595
- HBB (hemoglobin subunit beta): PMID 23939169, 22627127, 21739124, 24458131, 23088252, 23980542
